Organism: Homo sapiens
Source: Harmonizome dataset HMDB Metabolites of Enzymes
Set type: metabolite
Association: protein-metabolite associations by manual literature curation
Measurement: association by literature curation

Genes (34):
- APOA5 (apolipoprotein A5)
- APOB (apolipoprotein B)
- CD36 (CD36 molecule (CD36 blood group))
- CPT2 (carnitine palmitoyltransferase 2)
- DGAT2 (diacylglycerol O-acyltransferase 2)
- LIPA (lipase A, lysosomal acid type)
- PNLIP (pancreatic lipase)
- SLC27A1 (solute carrier family 27 member 1)
- MOGAT2 (monoacylglycerol O-acyltransferase 2)
- MOGAT1 (monoacylglycerol O-acyltransferase 1)
- LIPC (lipase C, hepatic type)
- CPT1B (carnitine palmitoyltransferase 1B)
- PLB1 (phospholipase B1)
- PNLIPRP2 (pancreatic lipase related protein 2 (gene/pseudogene))
- APOA4 (apolipoprotein A4)
- MOGAT3 (monoacylglycerol O-acyltransferase 3)
- LPL (lipoprotein lipase)
- APOA1 (apolipoprotein A1)
- PNLIPRP1 (pancreatic lipase related protein 1)
- P4HB (prolyl 4-hydroxylase subunit beta)
- LIPE (lipase E, hormone sensitive type)
- CPT1A (carnitine palmitoyltransferase 1A)
- CETP (cholesteryl ester transfer protein)
- LIPF (lipase F, gastric type)
- APOE (apolipoprotein E)
- MGLL (monoglyceride lipase)
- CES1 (carboxylesterase 1)
- MTTP (microsomal triglyceride transfer protein)
- DGAT1 (diacylglycerol O-acyltransferase 1)
- LIPG (lipase G, endothelial type)
- CEL (carboxyl ester lipase)
- APOC3 (apolipoprotein C3)
- PNPLA3 (patatin like domain 3, 1-acylglycerol-3-phosphate O-acyltransferase)
- PNPLA4 (patatin like domain 4, phospholipase and triacylglycerol lipase)

Set: TG(22:0/18:3(9Z,12Z,15Z)/18:3(6Z,9Z,12Z))
Link: http://www.hmdb.ca/metabolites/HMDB46842
